# MECP2 (methyl-CpG binding protein 2)

Organism: Homo sapiens
Source: ChEA3 tissue library, pancreas
Content: genes co-expressed with the factor in samples of this tissue

Co-expressed genes (300):
KMT2A, HECTD4, SPEN, ACACB, BSN, CBFA2T2, ANKHD1, PHF12, PHF21A, KMT2E, MAST1, REL, RBBP6, MT-ND6, LRRC37B, KMT2C, REV3L, SAFB2, ASH1L, EP300, DNHD1, PER3, BLOC1S6, JMJD1C, FRMPD3,
ATP9B, ZC3H6, LHFPL5, CHD2, RP11-1023L17.1, SMG1, MIDEAS, ORC4, CACNA1D, MORC4, CACNA1C, FAM241A, ZNF8, IQCN, CARINH, BRD10, EP400P1, BAZ2B, TBC1D8B, AAK1, MEF2D, CLIP3, BPTF, SH3GL1P1, KANSL1,
IQSEC1, ABI2, AC009060.1, FAM131A, ORAI2, VPS13B, HERC2, SPRED3, WHRN, NPIPB4, NFIC, ZNF791, RP11-153M7.3, AL023875.1, LRCH3, RP1L1, RPAP2, KPNA5, NFX1, ZBTB4, SULT1B1, PRRC2C, KIAA1328, TAC4, NPIPA1,
PER2, RP11-291L22.9, KCNC4, CEACAM19, TMEM45A, ZNF37A, USF3, SPATA6L, ZNF292, ZNF746, ZMIZ1, SYNGAP1, CH17-472G23.4, HERC2P9, ZNF774, NFASC, ATXN2, MIPOL1, PPP1R13B, LINC01347, HYDIN2, NCOA6, FOXK1, AC073333.1, AC004824.1,
AC004824.2, AGO3, TBC1D8, NECTIN4-AS1, SZT2, ACR, NOPCHAP1, IQSEC3, PARP6, POGZ, SETD2, NAIP, MTSS2, PRDM2, LPIN1, RBM25, WHAMM, STRC, KMT2D, GATAD2B, SEPTIN7P2, MTRNR2L6, ZDHHC14, BRD4, USP49,
RP11-384K6.6, GNRHR2, ZSCAN30, MT-ND4L, MNT, FSIP2, CLCN6, POU2F1, ZZEF1, FRK, TNRC6A, ZMAT1, PHF1, TANC2, ZNF37BP, DAPK2, SETD5, ARID1B, GOLGA2P5, RASA4, WDR19, ZNF585B, MAP1B, CEP68, GPATCH8,
ITSN2, ASTN2, LRRC37A3, MGRN1, GTF2IP20, MICAL3, CFLAR, XPNPEP3, BMS1P1, ADAMTSL3, PLEKHH2, STXBP1, SRRM1, EPB41L4A, SFT2D2, SNED1, KLHL3, PPIG, RP11-216M21.1, AC131263.1, HTR3B, DMTF1, AP3B2, AC090154.1, BCOR,
TRIM52, SCN8A, CBX7, MDM4, LONRF2, GPATCH2L, IKZF4, FAM193A, USP8, SETBP1, ARHGEF9, FNBP4, FAM229A, MBD5, ODF2L, RALGDS, ATXN7, POU6F2, PROCA1, C2orf81, MAST3, MTCO2P11, LRP5L, SHPRH, SIMC1,
BCL9, KLF7, ADGRL1, KLHL29, SRCIN1, GSG1, GTF2IP12, MPV17L, FCAR, UBN2, C1QTNF7, CYSLTR1, MTCL2, EFCAB6, FAM106A, KCNC1, C2CD3, ZNF382, MAP3K12, CLIP1, NAV1, GSE1, MTSS1, UNC80, KIAA1614,
PCDHGA8, TFEB, PCLO, DEPDC5, LRRC37A2, KLC1, ZCCHC14, CFAP99, RPRD2, KCNC3, CHD7, ANKRD12, ZNF827, MARF1, CDC42BPA, RP11-1277A3.2, KATNIP, THRA, N4BP2L2, RPS6KL1, PNN, RP11-206L10.2, MTND2P28, CHD3, CNKSR3,
GTF2IRD2B, ZNF280D, TSPYL2, AC017081.1, AC017081.3, ZNF814, ZNF383, CELSR3, HLF, UBE2O, ZNF264, INSL6, FAM153B, NUTM2HP, AC109486.1, NCOR1, OR7E117P, MTRNR2L1, AC138969.4, RSF1, TET2, UBE2V1P1, NFAT5, AF111168.1, AHI1,
CATSPER2, SIDT1, TANGO2, NSD3, PDZD4, C2orf92, DST, PARP15, PCM1, MAP2K7, SEC31B, MTCYBP3, SON, CREBRF, TRPM6, ASB3, SLC2A11, NIPBL, INPP5B, CHD6, ERC1, NPHP4, ZDHHC11B, SLC26A11, PRR36
